Organism: Dictyostelium discoideum
Source: Gene Ontology annotations
Aspect: cellular component
Evidence codes: IBA biological aspect of ancestor; IEA electronic annotation; TAS traceable author statement

Genes annotated directly (6):
- crtA (hypothetical protein): located in, TAS PMID:11726513; IEA
- DDB_G0275851 (OS-9-related protein): is active in, IBA
- DDB_G0276445 (heat shock protein Hsp70 family protein): is active in, IBA | located in, IEA
- DDB_G0286993 (hypothetical protein): is active in, IBA
- mipp1 (multiple inositol polyphosphate phosphatase): is active in, IBA
- sep15 (15 kDa selenoprotein): is active in, IBA | located in, IEA

Genes annotated directly: located in, IEA (7):
dnajc3 pdi2 DDB_G0273093 DDB_G0275025 ggtA DDB_G0273813 pdi1

GO term: endoplasmic reticulum lumen
The volume enclosed by the membranes of the endoplasmic reticulum.
Identifier: GO:0005788
Synonyms: cisternal lumen; endoplasmic reticulum cisterna; ER cisterna; ER lumen
Parent terms: is a intracellular organelle lumen; part of endoplasmic reticulum
